Transcription factor: Rela (Rela proto-oncogene, NFKB subunit) (part 4 of 4)
Species: Mus musculus
Database: TFLink, small- and large-scale evidence

Targets, continued:
Setd1b, Setd2, Setd3, Setd5, Setd6, Setd7, Setdb2, Setmar, Setx, Sez6, Sez6l2, Sf1, Sf3a1, Sf3a2, Sf3a3, Sf3b1, Sf3b2, Sf3b3, Sf3b4, Sf3b6, Sfi1, Sfmbt1, Sfmbt2, Sfpq, Sfr1,
Sfrp4, Sfswap, Sft2d1, Sft2d2, Sfxn1, Sfxn2, Sfxn3, Sfxn4, Sfxn5, Sgcb, Sgce, Sgcz, Sgf29, Sgip1, Sgk1, Sgk2, Sgk3, Sgms1, Sgms2, Sgo1, Sgo2, Sgpl1, Sgpp1, Sgsh, Sgsm1,
Sgsm2, Sgsm3, Sgta, Sgtb, Sh2b1, Sh2b2, Sh2b3, Sh2d1a, Sh2d1b1, Sh2d2a, Sh2d3c, Sh2d4a, Sh2d5, Sh2d6, Sh3bgrl, Sh3bgrl2, Sh3bgrl3, Sh3bp1, Sh3bp2, Sh3bp4, Sh3bp5, Sh3bp5l, Sh3d19, Sh3gl1, Sh3glb1,
Sh3glb2, Sh3kbp1, Sh3pxd2a, Sh3pxd2b, Sh3rf1, Sh3rf2, Sh3tc1, Sh3yl1, Shank1, Shank2, Sharpin, Shb, Shbg, Shc1, Shc2, Shc4, Shcbp1, Shcbp1l, Shf, Shfl, Shh, Shisa3, Shisa5, Shisa7, Shkbp1,
Shld1, Shld2, Shmt1, Shmt2, Shoc2, Shox2, Shpk, Shprh, Shq1, Shroom1, Shroom2, Shroom3, Shtn1, Siae, Siah1a, Siah1b, Siah2, Sidt1, Sidt2, Siglec1, Siglec15, Siglec5, Siglece, Siglecg, Siglech,
Sigmar1, Sik1, Sik2, Sik3, Sike1, Sil1, Simc1, Sin3a, Sin3b, Sinhcaf, Sipa1, Sipa1l1, Sipa1l3, Sir2l1, Siral2, Sirpa, Sirpb1a, Sirpb1b, Sirpb1c, Sirpd, Sirt1, Sirt2, Sirt3, Sirt4, Sirt6,
Sirt7, Sis, Sit1, Siva1, Six1, Six5, Ska1, Ska2, Ska3, Skap1, Skap2, Ski, Skic2, Skic3, Skic8, Skida1, Skil, Skint4, Skp1, Skp2, Sla, Sla2, Slain1, Slain2, Slamf1,
Slamf6, Slamf7, Slamf8, Slamf9, Slbp, Slc10a2, Slc10a3, Slc10a6, Slc10a7, Slc11a1, Slc11a2, Slc12a2, Slc12a4, Slc12a5, Slc12a6, Slc12a7, Slc12a8, Slc12a9, Slc13a1, Slc13a3, Slc13a4, Slc14a1, Slc15a3, Slc15a4, Slc15a5,
Slc16a1, Slc16a10, Slc16a11, Slc16a12, Slc16a13, Slc16a14, Slc16a3, Slc16a5, Slc16a6, Slc16a9, Slc17a5, Slc17a8, Slc17a9, Slc18a1, Slc18b1, Slc19a1, Slc19a2, Slc1a1, Slc1a2, Slc1a4, Slc1a5, Slc1a7, Slc20a1, Slc20a2, Slc22a12,
Slc22a15, Slc22a21, Slc22a23, Slc22a26, Slc22a27, Slc22a4, Slc22a5, Slc22a7, Slc23a1, Slc23a2, Slc23a4, Slc24a2, Slc24a3, Slc24a4, Slc24a5, Slc25a1, Slc25a10, Slc25a11, Slc25a12, Slc25a13, Slc25a14, Slc25a15, Slc25a16, Slc25a17, Slc25a18,
Slc25a19, Slc25a20, Slc25a22, Slc25a23, Slc25a24, Slc25a25, Slc25a26, Slc25a27, Slc25a28, Slc25a29, Slc25a3, Slc25a30, Slc25a32, Slc25a33, Slc25a34, Slc25a35, Slc25a36, Slc25a38, Slc25a39, Slc25a4, Slc25a40, Slc25a42, Slc25a43, Slc25a44, Slc25a45,
Slc25a46, Slc25a47, Slc25a5, Slc25a51, Slc25a53, Slc26a1, Slc26a11, Slc26a2, Slc26a3, Slc26a4, Slc26a6, Slc26a8, Slc26a9, Slc27a1, Slc27a2, Slc27a4, Slc27a5, Slc27a6, Slc28a2, Slc28a2b, Slc28a3, Slc29a1, Slc29a2, Slc29a3, Slc2a1,
Slc2a3, Slc2a4, Slc2a5, Slc2a6, Slc2a8, Slc2a9, Slc30a1, Slc30a10, Slc30a3, Slc30a4, Slc30a5, Slc30a6, Slc30a7, Slc30a9, Slc31a1, Slc31a2, Slc33a1, Slc33a2, Slc35a1, Slc35a2, Slc35a3, Slc35a4, Slc35a5, Slc35b1, Slc35b2,
Slc35b3, Slc35b4, Slc35c1, Slc35d1, Slc35d2, Slc35d3, Slc35e1, Slc35e2, Slc35e3, Slc35e4, Slc35f2, Slc35f5, Slc35f6, Slc35g1, Slc35g3, Slc35h1, Slc36a1, Slc36a2, Slc36a4, Slc37a1, Slc37a2, Slc37a3, Slc37a4, Slc38a1, Slc38a10,
Slc38a12, Slc38a2, Slc38a3, Slc38a6, Slc38a7, Slc38a9, Slc39a1, Slc39a10, Slc39a11, Slc39a13, Slc39a14, Slc39a2, Slc39a3, Slc39a4, Slc39a6, Slc39a7, Slc39a8, Slc39a9, Slc3a2, Slc40a1, Slc41a1, Slc41a2, Slc41a3, Slc43a1, Slc43a2,
Slc43a3, Slc44a1, Slc44a3, Slc44a4, Slc45a2, Slc45a3, Slc45a4, Slc46a1, Slc46a3, Slc47a1, Slc48a1, Slc49a3, Slc49a4, Slc4a11, Slc4a1ap, Slc4a2, Slc4a3, Slc4a7, Slc4a8, Slc50a1, Slc51b, Slc52a2, Slc52a3, Slc5a10, Slc5a11,
Slc5a2, Slc5a3, Slc5a5, Slc5a6, Slc5a7, Slc60a1, Slc60a2a, Slc60a2b, Slc61a1, Slc66a1, Slc66a2, Slc66a3, Slc67a1, Slc67a2, Slc68a1, Slc68a2, Slc6a12, Slc6a13, Slc6a17, Slc6a19, Slc6a20a, Slc6a20b, Slc6a21, Slc6a4, Slc6a6,
Slc6a7, Slc6a8, Slc6a9, Slc71a2, Slc72a1, Slc75a1, Slc7a1, Slc7a11, Slc7a14, Slc7a2, Slc7a5, Slc7a6, Slc7a6os, Slc7a7, Slc7a8, Slc8b1, Slc9a1, Slc9a2, Slc9a4, Slc9a5, Slc9a6, Slc9a7, Slc9a8, Slc9a9, Slc9b2,
Slc9d1, Slco1a7, Slco1b2, Slco2a1, Slco2b1, Slco3a1, Slco4a1, Slco5a1, Slf1, Slf2, Slfn1, Slfn2, Slfn3, Slfn4, Slfn5, Slfn8, Slfn9, Slirp, Slit1, Slitrk5, Slk, Slmap, Slpi, Sltm, Slu7,
Slx1b, Slx4, Slx4ip, Slx9, Smad1, Smad2, Smad3, Smad4, Smad5, Smad6, Smad7, Smagp, Smap1, Smap2, Smarca4, Smarca5, Smarcad1, Smarcal1, Smarcb1, Smarcc1, Smarcc2, Smarcd1, Smarcd2, Smarcd3, Smarce1,
Smc1a, Smc2, Smc3, Smc4, Smc5, Smc6, Smchd1, Smco3, Smcr8, Smdt1, Smg1, Smg5, Smg6, Smg7, Smg8, Smg9, Smim10l1, Smim11, Smim12, Smim13, Smim14, Smim15, Smim17, Smim19, Smim20,
Smim26, Smim29, Smim3, Smim30, Smim33, Smim35, Smim45, Smim5, Smim7, Smim8, Smlr1, Smn1, Smndc1, Smoc1, Smok2a, Smox, Smpd1, Smpd2, Smpd3, Smpd4, Smpd5, Smpdl3a, Smpdl3b, Sms, Smtn,
Smtnl2, Smu1, Smurf1, Smurf2, Smyd1, Smyd2, Smyd3, Smyd4, Smyd5, Snai1, Snai3, Snap23, Snap29, Snap47, Snapc1, Snapc2, Snapc3, Snapc4, Snapc5, Snapin, Sncaip, Snd1, Sned1, Snf8, Snhg11,
Snhg16, Snip1, Snn, Snrk, Snrnp200, Snrnp25, Snrnp27, Snrnp35, Snrnp40, Snrnp48, Snrnp70, Snrpa, Snrpa1, Snrpb, Snrpb2, Snrpc, Snrpd1, Snrpd2, Snrpd3, Snrpe, Snrpf, Snrpg, Snta1, Sntb1, Sntb2,
Sntg2, Snu13, Snupn, Snw1, Snx1, Snx10, Snx11, Snx12, Snx13, Snx14, Snx15, Snx16, Snx17, Snx18, Snx19, Snx2, Snx20, Snx21, Snx22, Snx24, Snx25, Snx27, Snx29, Snx3, Snx30,
Snx32, Snx33, Snx4, Snx5, Snx6, Snx7, Snx8, Snx9, Soat1, Soat2, Socs1, Socs2, Socs3, Socs4, Socs5, Socs6, Socs7, Sod1, Sod2, Son, Sorbs1, Sorbs2, Sorbs3, Sorcs1, Sorcs2,
Sord, Sorl1, Sort1, Sos1, Sos2, Sowahb, Sowahc, Sox10, Sox12, Sox13, Sox15, Sox21, Sox4, Sox6, Sox7, Sox8, Sox9, Sp1, Sp100, Sp110, Sp140, Sp140l1, Sp2, Sp3, Sp4,
Sp6, Sp7, Sp9, Spa17, Spaca6, Spaca9, Spag1, Spag4, Spag5, Spag6, Spag7, Spag9, Sparc, Spart, Spast, Spata1, Spata13, Spata17, Spata18, Spata2, Spata20, Spata24, Spata2l, Spata3, Spata31d1c,
Spata31d1e, Spata31e2, Spata32, Spata33, Spata6, Spata6l, Spata7, Spats1, Spats2, Spc24, Spc25, Spcs1, Spcs2, Spcs3, Spdef, Spdl1, Spdya, Spdye4b, Specc1, Specc1l, Speer1c, Spef1, Spef1l, Spef2, Speg,
Spg11, Spg21, Spg7, Sphk1, Sphk2, Spi1, Spib, Spic, Spice1, Spidr, Spin1, Spin4, Spindoc, Spink10, Spink2, Spint1, Spint2, Spint5, Spire2, Spmap2l, Spmip11, Spmip2, Spmip7, Spn, Spns1,
Spns2, Spns3, Spo11, Spon2, Spop, Spopl, Spout1, Spp1, Spp2, Sppl2a, Sppl2b, Sppl3, Spr, Spred1, Spred2, Spred3, Spring1, Sprr1a, Sprtn, Spry1, Spry2, Spry4, Spryd3, Spryd4, Spryd7,
Spsb1, Spsb2, Spsb3, Spsb4, Spta1, Sptan1, Sptb, Sptbn1, Sptbn2, Sptbn4, Sptlc1, Sptlc2, Sptssa, Sptssb, Spty2d1, Spx, Spz1, Sqle, Sqor, Sqstm1, Sra1, Srbd1, Src, Srcap, Srd5a1,
Srd5a3, Srebf1, Srebf2, Srek1ip1, Srf, Srfbp1, Srgap1, Srgap2, Srgap3, Srgn, Sri, Srl, Srm, Srp14, Srp19, Srp68, Srp72, Srp9, Srpk1, Srpk2, Srpra, Srprb, Srpx2, Srr, Srrd,
Srrm1, Srrm2, Srrm3, Srrt, Srsf1, Srsf10, Srsf11, Srsf2, Srsf3, Srsf4, Srsf5, Srsf6, Srsf7, Srsf9, Srxn1, Ss18, Ss18l1, Ss18l2, Ssb, Ssbp1, Ssbp2, Ssbp3, Ssbp4, Ssc4d, Ssc5d,
Ssh1, Ssh2, Ssh3, Ssmem1, Ssna1, Sspn, Sspo, Ssr1, Ssr2, Ssr3, Ssr4, Ssrp1, Sstr2, Sstr3, Ssu2, Ssu72, Ssx2ip, Ssxb10, St13, St14, St18, St3gal2, St3gal3, St3gal4, St3gal5,
St3gal6, St6gal1, St6galnac3, St6galnac4, St6galnac6, St7, St7l, St8sia1, St8sia4, St8sia6, Stab1, Stab2, Stac2, Stac3, Stag1, Stag2, Stag3, Stam, Stam2, Stambp, Stambpl1, Stap1, Stap2, Stard10, Stard13,
Stard3, Stard3nl, Stard4, Stard5, Stard6, Stard7, Stard8, Stard9, Stat3, Stat5a, Stat5b, Stat6, Stau1, Stau2, Stbd1, Stc2, Steap1, Steap2, Steap3, Steap4, Stfa3, Stil, Stim1, Stim2, Stimate,
Sting1, Stip1, Stk10, Stk11, Stk11ip, Stk16, Stk17b, Stk24, Stk25, Stk26, Stk3, Stk32c, Stk35, Stk36, Stk38, Stk38l, Stk39, Stk4, Stk40, Stkld1, Stmn1, Stmn4, Stn1, Stom, Stoml1,
Stoml2, Ston1, Ston2, Stox1, Stpg1, Stpg2, Stra6, Stra6l, Strada, Stradb, Strap, Strbp, Strip1, Strip2, Strn, Strn3, Strn4, Stt3a, Stt3b, Stub1, Stum, Stx11, Stx12, Stx16, Stx17,
Stx18, Stx1a, Stx2, Stx3, Stx4a, Stx5a, Stx6, Stx7, Stx8, Stxbp1, Stxbp2, Stxbp3, Stxbp4, Stxbp5, Stxbp6, Styk1, Styx, Styxl1, Sub1, Sucla2, Suclg1, Suclg2, Sucnr1, Suco, Suds3,
Sufu, Sugct, Sugp1, Sugp2, Sugt1, Sulf2, Sult1a1, Sult2a3, Sult2b1, Sult4a1, Sult6b1, Sult6b2, Sumf1, Sumf2, Sumo1, Sumo2, Sumo3, Sun1, Sun2, Sun3, Suox, Supt16, Supt20, Supt3, Supt4a,
Supt5, Supt6, Supt7l, Supv3l1, Surf1, Surf2, Surf4, Surf6, Susd1, Susd3, Susd4, Susd5, Susd6, Suv39h1, Suv39h2, Suz12, Sv2a, Sv2c, Svbp, Svil, Svip, Svopl, Swap70, Swi5, Swsap1,
Swt1, Syap1, Syce2, Syde1, Syde2, Syf2, Syk, Sympk, Syn1, Syn2, Syncrip, Syndig1l, Syne1, Syne2, Syne3, Syne4, Syngap1, Syngr1, Syngr2, Syngr4, Synj1, Synj2, Synj2bp, Synm, Synpo,
Synpo2, Synrg, Syp, Sypl1, Sypl2, Sys1, Syt1, Syt11, Syt12, Syt14, Syt2, Syt3, Syt7, Sytl1, Syvn1, Szrd1, Szt2, Taar1, Taar7b, Tab1, Tab2, Tab3, Tac1, Tac4, Tacc1,
Tacc2, Tacc3, Taco1, Tada1, Tada2a, Tada2b, Tada3, Taf1, Taf10, Taf11, Taf12, Taf13, Taf15, Taf1a, Taf1b, Taf1c, Taf1d, Taf3, Taf4, Taf4b, Taf5, Taf5l, Taf6, Taf6l, Taf7,
Taf8, Taf9, Taf9b, Tafa3, Tagap, Tagap1, Tagln2, Tal1, Tal2, Taldo1, Tamalin, Tamm41, Tanc1, Tanc2, Tango2, Tango6, Tank, Taok1, Taok2, Taok3, Tap1, Tap2, Tapbp, Tapbpl, Tapt1,
Tarbp1, Tarbp2, Tardbp, Tarm1, Tars1, Tars2, Tars3, Tas1r1, Tas2r13, Tas2r138, Tas2r4, Tas2r40, Tas2r41, Tasl2, Tasor, Tasor2, Tasp1, Tatdn1, Tatdn2, Tatdn3, Tax1bp1, Tax1bp3, Taz, Tbata, Tbc1d1,
Tbc1d10a, Tbc1d10b, Tbc1d10c, Tbc1d12, Tbc1d13, Tbc1d14, Tbc1d15, Tbc1d16, Tbc1d17, Tbc1d19, Tbc1d2, Tbc1d20, Tbc1d22a, Tbc1d22b, Tbc1d23, Tbc1d24, Tbc1d25, Tbc1d2b, Tbc1d30, Tbc1d31, Tbc1d32, Tbc1d4, Tbc1d5, Tbc1d7, Tbc1d8,
Tbc1d8b, Tbc1d9, Tbc1d9b, Tbca, Tbcb, Tbcc, Tbccd1, Tbcd, Tbce, Tbcel, Tbck, Tbk1, Tbkbp1, Tbl1x, Tbl1xr1, Tbl2, Tbl3, Tbp, Tbpl1, Tbpl2, Tbr1, Tbrg1, Tbrg4, Tbx18, Tbx19,
Tbx2, Tbx20, Tbx21, Tbx3, Tbx6, Tbxas1, Tcaf1, Tcaf3, Tcaim, Tcam1, Tcea1, Tcea2, Tcea3, Tceal8, Tceal9, Tceanc, Tceanc2, Tcerg1, Tcf12, Tcf19, Tcf24, Tcf25, Tcf3, Tcf4, Tcf7,
Tcf7l2, Tchh, Tchp, Tcim, Tcirg1, Tcn2, Tcof1, Tcp1, Tcp11, Tcp11l1, Tcp11l2, Tcstv6a, Tcta, Tcte2, Tcte3, Tctn1, Tctn3, Tdg, Tdo2, Tdp1, Tdp2, Tdrd3, Tdrd5, Tdrd7, Tdrd9,
Tdrkh, Tdrp, Tead2, Tead3, Tec, Tecpr1, Tecpr2, Tecr, Tecrl, Tedc1, Tedc2, Teddm2, Tef, Tefm, Tekt3, Telo2, Ten1, Tent2, Tent4a, Tent4b, Tent5a, Tent5b, Tent5c, Tent5d, Tep1,
Tepsin, Terb2, Terf1, Terf2, Terf2ip, Tert, Tes, Tesc, Tesk1, Tesk2, Tesmin, Tespa1, Tet2, Tet3, Tex10, Tex12, Tex14, Tex15, Tex2, Tex22, Tex261, Tex264, Tex29, Tex30, Tex48,
Tex50, Tex9, Tfam, Tfap2c, Tfap4, Tfb1m, Tfb2m, Tfcp2, Tfdp1, Tfdp2, Tfe3, Tfeb, Tfec, Tfg, Tfip11, Tfpi, Tfpi2, Tfpt, Tfr2, Tfrc, Tg, Tgds, Tgfa, Tgfb1, Tgfb1i1,
Tgfb2, Tgfb3, Tgfbi, Tgfbr1, Tgfbr2, Tgfbr3, Tgfbrap1, Tgif1, Tgif2, Tgm1, Tgm2, Tgoln1, Tgs1, Tgtp1, Tgtp2, Tha1, Thada, Thap1, Thap11, Thap12, Thap2, Thap3, Thap4, Thap7, Thbd,
Thbs1, Thbs3, Thbs4, Them4, Them6, Them7, Themis, Themis2, Thg1l, Thnsl1, Thnsl2, Thoc1, Thoc2, Thoc2l, Thoc3, Thoc6, Thoc7, Thop1, Thra, Thrap3, Thrb, Thsd1, Thtpa, Thumpd1, Thumpd2,
Thumpd3, Thyn1, Tia1, Tial1, Tiam1, Tiam2, Ticam1, Ticam2, Ticrr, Tifa, Tifab, Tigar, Tigd2, Tigd3, Tigd5, Tigit, Timcc, Timd2, Timd4, Timeless, Timm10, Timm10b, Timm13, Timm17a, Timm17b,
Timm21, Timm22, Timm23, Timm29, Timm44, Timm50, Timm8a1, Timm8b, Timm9, Timmdc1, Timp1, Timp2, Timp3, Tinag, Tinf2, Tiparp, Tipin, Tiprl, Tirap, Tjap1, Tjp1, Tjp2, Tjp3, Tk1, Tk2,
Tkfc, Tkt, Tlcd1, Tlcd2, Tlcd3a, Tlcd3b, Tle1, Tle2, Tle3, Tle4, Tle5, Tle6, Tlk1, Tlk2, Tll1, Tln1, Tln2, Tlnrd1, Tlr1, Tlr11, Tlr12, Tlr13, Tlr2, Tlr3, Tlr4,
Tlr5, Tlr6, Tlr7, Tlr8, Tlr9, Tlx2, Tlx3, Tm2d1, Tm2d2, Tm2d3, Tm4sf1, Tm4sf19, Tm4sf4, Tm4sf5, Tm6sf1, Tm6sf2, Tm7sf2, Tm7sf3, Tm9sf1, Tm9sf2, Tm9sf3, Tm9sf4, Tma16, Tma7, Tmbim1,
Tmbim4, Tmbim6, Tmbim7, Tmc1, Tmc3, Tmc5, Tmc6, Tmc8, Tmcc1, Tmcc2, Tmcc3, Tmco1, Tmco4, Tmco6, Tmed1, Tmed10, Tmed2, Tmed3, Tmed4, Tmed5, Tmed7, Tmed8, Tmed9, Tmeff1, Tmeff2,
Tmem100, Tmem101, Tmem102, Tmem106a, Tmem106b, Tmem106c, Tmem107, Tmem108, Tmem109, Tmem11, Tmem115, Tmem116, Tmem119, Tmem120a, Tmem120b, Tmem123, Tmem125, Tmem126a, Tmem126b, Tmem127, Tmem128, Tmem129, Tmem131, Tmem131l, Tmem132a,
Tmem132e, Tmem135, Tmem138, Tmem139, Tmem140, Tmem141, Tmem143, Tmem144, Tmem147, Tmem14a, Tmem14c, Tmem150a, Tmem150b, Tmem151a, Tmem154, Tmem156, Tmem158, Tmem160, Tmem161a, Tmem161b, Tmem163, Tmem164, Tmem165, Tmem167, Tmem167b,
Tmem168, Tmem169, Tmem17, Tmem170, Tmem170b, Tmem171, Tmem175, Tmem176a, Tmem176b, Tmem177, Tmem179, Tmem179b, Tmem18, Tmem183a, Tmem184a, Tmem184b, Tmem184c, Tmem185a, Tmem185b, Tmem186, Tmem19, Tmem190, Tmem191, Tmem192, Tmem198,
Tmem198b, Tmem200b, Tmem201, Tmem202, Tmem203, Tmem204, Tmem205, Tmem208, Tmem209, Tmem212, Tmem214, Tmem215, Tmem216, Tmem217, Tmem217b, Tmem218, Tmem219, Tmem220, Tmem221, Tmem222, Tmem223, Tmem229a, Tmem229b, Tmem230, Tmem231,
Tmem232, Tmem234, Tmem236, Tmem237, Tmem238, Tmem240, Tmem242, Tmem243, Tmem245, Tmem248, Tmem25, Tmem253, Tmem256, Tmem258, Tmem259, Tmem26, Tmem260, Tmem263, Tmem266, Tmem267, Tmem268, Tmem270, Tmem271rt, Tmem273, Tmem275,
Tmem33, Tmem35b, Tmem37, Tmem38a, Tmem38b, Tmem39a, Tmem39b, Tmem40, Tmem41a, Tmem41b, Tmem42, Tmem43, Tmem44, Tmem50a, Tmem50b, Tmem51, Tmem53, Tmem59, Tmem60, Tmem62, Tmem63a, Tmem63b, Tmem63c, Tmem64, Tmem65,
Tmem67, Tmem68, Tmem69, Tmem70, Tmem71, Tmem74, Tmem79, Tmem80, Tmem82, Tmem86a, Tmem87a, Tmem87b, Tmem89, Tmem8b, Tmem9, Tmem94, Tmem95, Tmem97, Tmem9b, Tmf1, Tmie, Tmigd1, Tmigd3, Tmod1, Tmod3,
Tmpo, Tmppe, Tmprss11e, Tmprss3, Tmprss6, Tmprss7, Tmsb10, Tmsb4x, Tmt1a, Tmt1a2, Tmt1b, Tmtc2, Tmtc3, Tmtc4, Tmub1, Tmub2, Tmx1, Tmx2, Tmx3, Tmx4, Tnc, Tnf, Tnfaip1, Tnfaip2, Tnfaip3,
Tnfaip6, Tnfaip8, Tnfaip8l1, Tnfaip8l2, Tnfaip8l3, Tnfrsf10b, Tnfrsf11a, Tnfrsf12a, Tnfrsf13b, Tnfrsf13c, Tnfrsf14, Tnfrsf18, Tnfrsf19, Tnfrsf1a, Tnfrsf1b, Tnfrsf21, Tnfrsf22, Tnfrsf23, Tnfrsf25, Tnfrsf26, Tnfrsf4, Tnfrsf8, Tnfrsf9, Tnfsf10, Tnfsf11,
Tnfsf12, Tnfsf13, Tnfsf13b, Tnfsf14, Tnfsf15, Tnfsf18, Tnfsf4, Tnfsf8, Tnfsf9, Tnfsfm13, Tnik, Tnip1, Tnip2, Tnip3, Tnk1, Tnk2, Tnks, Tnks2, Tnn, Tnni1, Tnni2, Tnni3, Tnnt1, Tnp2, Tnpo1,
Tnpo2, Tnpo3, Tnr, Tnrc18, Tnrc6a, Tnrc6b, Tnrc6c, Tns1, Tns2, Tns3, Tns4, Tob1, Tob2, Toe1, Togaram1, Togaram2, Tollip, Tom1, Tom1l2, Tomm20, Tomm22, Tomm34, Tomm40, Tomm40l, Tomm5,
Tomm6, Tomm7, Tomm70a, Tomt, Top1, Top1mt, Top2a, Top2b, Top3a, Top3b, Top6bl, Topbp1, Topors, Tor1a, Tor1aip1, Tor1aip2, Tor1b, Tor2a, Tor3a, Tor4a, Tox, Tox2, Tox4, Tp63, Tpbg,
Tpbgl, Tpcn1, Tpcn2, Tpd52, Tpd52l2, Tpgs1, Tpgs2, Tph1, Tph2, Tpi1, Tpk1, Tpm1, Tpm2, Tpm3, Tpm4, Tpmt, Tpp1, Tpp2, Tppp, Tppp3, Tpr, Tpra1, Tprg1l, Tprkb, Tprn,
Tpst1, Tpst2, Tpt1, Tpx2, Tra2a, Tra2b, Trabd, Trabd2b, Tradd, Traf1, Traf2, Traf3, Traf3ip3, Traf4, Traf5, Traf6, Traf7, Trafd1, Traip, Traj15, Traj19, Traj2, Traj21, Traj3, Traj32,
Traj33, Traj37, Traj39, Traj47, Traj49, Traj6, Traj7, Trak1, Trak2, Tram1, Tram2, Trap1, Trappc1, Trappc10, Trappc11, Trappc12, Trappc13, Trappc14, Trappc2, Trappc2b, Trappc2l, Trappc3, Trappc3l, Trappc4, Trappc5,
Trappc6a, Trappc6b, Trappc8, Trappc9, Trat1, Trav1, Trav13-5, Trav14-3, Trav15-1-dv6-1, Trav15d-2-dv6d-2, Trav16d-dv11, Trav17, Trav19, Trav6n-6, Trav7n-6, Trav9d-1, Trbc1, Trbj2-1, Trbj2-2, Trbj2-3, Trbj2-4, Trbj2-5, Trbv1, Trbv12-1, Trbv13-1,
Trbv19, Trbv21, Trbv23, Trbv26, Trbv31, Trcg1, Trdmt1, Trem1, Trem2, Trem3, Treml2, Treml4, Treml6, Trex1, Trf, Trgc1, Trgv4, Triap1, Trib1, Trib2, Trib3, Tril, Trim11, Trim12a, Trim12c,
Trim13, Trim14, Trim16, Trim17, Trim2, Trim21, Trim23, Trim24, Trim25, Trim26, Trim27, Trim28, Trim29, Trim3, Trim30a, Trim30b, Trim30c, Trim30d, Trim31, Trim32, Trim34a, Trim34b, Trim35, Trim36, Trim37,
Trim39, Trim41, Trim44, Trim45, Trim46, Trim47, Trim5, Trim54, Trim56, Trim58, Trim59, Trim6, Trim62, Trim63, Trim65, Trim67, Trim68, Trim69, Trim7, Trim8, Trim80, Trim9, Trio, Triobp, Trip10,
Trip11, Trip12, Trip13, Trip4, Trip6, Trir, Trit1, Trmo, Trmt1, Trmt10a, Trmt10b, Trmt10c, Trmt11, Trmt112, Trmt13, Trmt1l, Trmt2a, Trmt2b, Trmt44, Trmt5, Trmt6, Trmt61a, Trmt9b, Trmu, Trnau1ap,
Trnp1, Trnt1, Troap, Trp53, Trp53bp1, Trp53bp2, Trp53i11, Trp53i13, Trp53inp1, Trp53inp2, Trp53rka, Trp53rkb, Trp73, Trpc1, Trpc4ap, Trpm1, Trpm2, Trpm4, Trpm5, Trpm7, Trpm8, Trps1, Trpt1, Trpv2, Trpv3,
Trrap, Trub1, Trub2, Tsacc, Tsc1, Tsc2, Tsc22d1, Tsc22d2, Tsc22d3, Tsc22d4, Tsen15, Tsen2, Tsen34, Tsen54, Tsfm, Tsg101, Tsga10, Tsga10ip, Tsga13, Tshr, Tshz1, Tsku, Tsn, Tsnax, Tsnaxip1,
Tspan13, Tspan14, Tspan15, Tspan17, Tspan18, Tspan2, Tspan3, Tspan31, Tspan32, Tspan33, Tspan4, Tspan5, Tspan6, Tspan7, Tspan8, Tspan9, Tspo, Tspoap1, Tspyl1, Tspyl2, Tspyl3, Tspyl4, Tsr1, Tsr2, Tsr3,
Tssc4, Tssk3, Tssk6, Tst, Tstd2, Tstd3, Ttbk2, Ttc1, Ttc12, Ttc13, Ttc14, Ttc16, Ttc17, Ttc19, Ttc21a, Ttc21b, Ttc24, Ttc27, Ttc28, Ttc3, Ttc32, Ttc33, Ttc34, Ttc36, Ttc38,
Ttc39a, Ttc39b, Ttc39c, Ttc39d, Ttc4, Ttc41, Ttc5, Ttc7, Ttc7b, Ttc8, Ttc9c, Ttf1, Ttf2, Tti1, Tti2, Ttk, Ttl, Ttll1, Ttll11, Ttll12, Ttll13, Ttll3, Ttll4, Ttll5, Ttll9,
Ttn, Ttpa, Ttpal, Ttr, Ttyh1, Ttyh2, Ttyh3, Tuba1a, Tuba1b, Tuba1c, Tuba4a, Tuba8, Tubb2a, Tubb2b, Tubb3, Tubb4b, Tubb5, Tubb6, Tubd1, Tube1, Tubg1, Tubg2, Tubgcp2, Tubgcp3, Tubgcp4,
Tubgcp5, Tubgcp6, Tufm, Tuft1, Tulp1, Tulp3, Tulp4, Tusc1, Tusc2, Tusc3, Tut1, Tut4, Tut7, Tvp23a, Tvp23b, Twf1, Twf2, Twist1, Twnk, Twsg1, Txk, Txlna, Txlnb, Txlng, Txn1,
Txn2, Txndc11, Txndc12, Txndc15, Txndc16, Txndc17, Txndc2, Txndc5, Txndc9, Txnip, Txnl1, Txnl4a, Txnl4b, Txnrd1, Txnrd2, Txnrd3, Tyms, Tyro3, Tyrobp, Tysnd1, Tyw1, Tyw2, Tyw3, Tyw5, Tzmp1,
U2af1, U2af1l4, U2af2, U2surp, U90926, Uaca, Uap1, Uap1l1, Uba1, Uba2, Uba3, Uba5, Uba52, Uba6, Uba7, Ubac1, Ubac2, Ubald1, Ubald2, Ubap1, Ubap2, Ubap2l, Ubash3a, Ubash3b, Ubb,
Ubc, Ubd, Ube2a, Ube2b, Ube2c, Ube2d1, Ube2d2a, Ube2d3, Ube2e1, Ube2e2, Ube2e3, Ube2f, Ube2g1, Ube2g2, Ube2h, Ube2i, Ube2j1, Ube2j2, Ube2k, Ube2l3, Ube2l6, Ube2m, Ube2n, Ube2o, Ube2q1,
Ube2q2, Ube2ql1, Ube2r2, Ube2s, Ube2t, Ube2v1, Ube2v2, Ube2w, Ube2z, Ube3a, Ube3b, Ube3c, Ube3d, Ube4a, Ube4b, Ubfd1, Ubiad1, Ubl3, Ubl4a, Ubl5, Ubl7, Ublcp1, Ubn1, Ubn2, Ubox5,
Ubp1, Ubqln1, Ubqln2, Ubqln4, Ubr1, Ubr2, Ubr3, Ubr4, Ubr5, Ubr7, Ubtd1, Ubtd2, Ubxn1, Ubxn10, Ubxn11, Ubxn2a, Ubxn2b, Ubxn4, Ubxn6, Ubxn7, Ubxn8, Uchl1, Uchl3, Uchl5, Uck1,
Uck2, Uckl1, Ucp1, Ucp2, Uevld, Ufc1, Ufd1, Ufl1, Ufm1, Ufsp1, Ufsp2, Ugcg, Ugdh, Uggt1, Uggt2, Ugp2, Ugt1a1, Ugt1a5, Ugt1a6a, Ugt1a6b, Ugt1a9, Ugt2b1, Ugt2b35, Ugt2b36, Ugt2b38,
Ugt3a2, Uhmk1, Uhrf1, Uhrf2, Uimc1, Ulbp1, Ulk1, Ulk2, Ulk3, Ulk4, Umad1, Umps, Unc119, Unc119b, Unc13a, Unc13b, Unc13d, Unc45a, Unc45b, Unc50, Unc5a, Unc5b, Unc5cl, Unc5d, Unc79,
Unc93b1, Uncx, Ung, Unk, Unkl, Uox, Upb1, Upf1, Upf2, Upf3a, Upf3b, Upk1a, Upp1, Upp2, Uprt, Uqcc1, Uqcc2, Uqcc3, Uqcc4, Uqcc5, Uqcc6, Uqcr10, Uqcr11, Uqcrb, Uqcrc1,
Uqcrc2, Uqcrfs1, Uqcrh, Uqcrq, Urad, Urah, Urb1, Urb2, Urgcp, Uri1, Urm1, Uroc1, Urod, Uros, Usb1, Use1, Usf1, Usf2, Usf3, Ush1g, Ushbp1, Uso1, Usp1, Usp10, Usp12,
Usp14, Usp15, Usp16, Usp18, Usp19, Usp2, Usp20, Usp21, Usp22, Usp24, Usp25, Usp27x, Usp28, Usp3, Usp30, Usp31, Usp32, Usp33, Usp34, Usp35, Usp36, Usp37, Usp38, Usp39, Usp4,
Usp40, Usp42, Usp43, Usp45, Usp46, Usp47, Usp48, Usp49, Usp5, Usp53, Usp54, Usp6nl, Usp8, Usp9x, Uspl1, Ust, Utp11, Utp14a, Utp14b, Utp15, Utp18, Utp20, Utp23, Utp25, Utp3,
Utp4, Utp6, Uty, Uvrag, Uvssa, Uxs1, Uxt, Vac14, Vamp1, Vamp2, Vamp3, Vamp4, Vamp5, Vamp8, Vangl2, Vapa, Vapb, Vars1, Vars2, Vash1, Vash2, Vasn, Vasp, Vat1, Vav1,
Vav2, Vav3, Vax2, Vbp1, Vcam1, Vcan, Vcf1, Vcf2, Vcl, Vcp, Vcpip1, Vcpkmt, Vdac1, Vdac2, Vdac3, Vegfa, Vegfb, Vegfc, Vezf1, Vezt, Vgf, Vgll4, Vhl, Vim, Vipas39,
Vipr1, Virma, Vkorc1, Vkorc1l1, Vma12, Vma21, Vma22, Vmac, Vmn1r171, Vmn1r198, Vmn1r229, Vmn1r4, Vmn1r66, Vmn2r13, Vmn2r77, Vmp1, Vnn3, Vopp1, Vpreb1a, Vpreb3, Vps11, Vps13a, Vps13b, Vps13c, Vps13d,
Vps16, Vps18, Vps25, Vps26a, Vps26b, Vps26c, Vps28, Vps29, Vps33a, Vps33b, Vps35, Vps35l, Vps36, Vps37a, Vps37b, Vps37c, Vps37d, Vps39, Vps41, Vps45, Vps4a, Vps4b, Vps50, Vps51, Vps52,
Vps53, Vps54, Vps72, Vps8, Vps9d1, Vrk1, Vrk2, Vrk3, Vsig1, Vsig10, Vsig8, Vsir, Vstm5, Vta1, Vti1a, Vti1b, Vtn, Vwa1, Vwa2, Vwa3a, Vwa3b, Vwa5a, Vwa5b2, Vwa8, Vwf,
Wac, Wapl, Wars1, Wars2, Was, Wasf1, Wasf2, Washc1, Washc2, Washc3, Washc4, Washc5, Wasl, Wbp1, Wbp11, Wbp1l, Wbp2, Wbp4, Wdcp, Wdfy1, Wdfy2, Wdfy3, Wdfy4, Wdhd1, Wdpcp,
Wdr1, Wdr11, Wdr12, Wdr13, Wdr18, Wdr19, Wdr24, Wdr25, Wdr26, Wdr3, Wdr31, Wdr33, Wdr35, Wdr36, Wdr37, Wdr38, Wdr4, Wdr41, Wdr43, Wdr44, Wdr45, Wdr45b, Wdr46, Wdr47, Wdr48,
Wdr5, Wdr53, Wdr54, Wdr55, Wdr59, Wdr5b, Wdr6, Wdr62, Wdr7, Wdr70, Wdr73, Wdr74, Wdr75, Wdr76, Wdr77, Wdr81, Wdr82, Wdr83, Wdr83os, Wdr89, Wdr90, Wdr91, Wdr93, Wdsub1, Wdtc1,
Wee1, Wee2, Wfdc10, Wfdc17, Wfdc18, Wfdc21, Wfdc3, Wfdc9, Wfs1, Whamm, Whr1, Whrn, Wif1, Wipf1, Wipf2, Wipf3, Wipi1, Wipi2, Wiz, Wls, Wnk1, Wnt1, Wnt10b, Wnt11, Wnt5b,
Wnt6, Wnt9a, Wnt9b, Wrap53, Wrap73, Wrn, Wrnip1, Wsb1, Wsb2, Wscd2, Wt1, Wtap, Wwc2, Wwox, Wwp1, Wwp2, Xab2, Xaf1, Xbp1, Xdh, Xiap, Xk, Xkr5, Xkr6, Xkr8,
Xkrx, Xlr4a, Xlr4b, Xndc1, Xntrpc, Xpa, Xpc, Xpnpep1, Xpnpep2, Xpnpep3, Xpo1, Xpo4, Xpo5, Xpo6, Xpo7, Xpot, Xpr1, Xrcc1, Xrcc2, Xrcc3, Xrcc4, Xrcc5, Xrcc6, Xrn1, Xrn2,
Xrra1, Xtbd1, Xxylt1, Xylt1, Xylt2, Yae1d1, Yaf2, Yap1, Yars1, Yars2, Ybx1, Ybx2, Ybx3, Ydjc, Yeats2, Yeats4, Yes1, Yif1a, Yif1b, Yipf1, Yipf2, Yipf3, Yipf4, Yipf5, Yipf6,
Yipf7, Yjefn3, Yju2, Yju2b, Ykt6, Ylpm1, Yme1l1, Yod1, Ypel1, Ypel2, Ypel3, Ypel4, Ypel5, Yrdc, Ythdc1, Ythdc2, Ythdf1, Ythdf2, Ythdf3, Ywhab, Ywhae, Ywhag, Ywhah, Ywhaq, Ywhaz,
Yy1, Yy2, Zap70, Zbbx, Zbed3, Zbed4, Zbed6, Zbp1, Zbtb1, Zbtb10, Zbtb11, Zbtb12, Zbtb14, Zbtb16, Zbtb17, Zbtb18, Zbtb2, Zbtb20, Zbtb21, Zbtb22, Zbtb24, Zbtb25, Zbtb26, Zbtb3, Zbtb32,
Zbtb33, Zbtb34, Zbtb35, Zbtb37, Zbtb38, Zbtb39, Zbtb4, Zbtb40, Zbtb41, Zbtb42, Zbtb43, Zbtb44, Zbtb45, Zbtb46, Zbtb47, Zbtb48, Zbtb49, Zbtb5, Zbtb6, Zbtb7a, Zbtb7b, Zbtb7c, Zbtb8a, Zbtb8os, Zbtb9,
Zc2hc1a, Zc2hc1c, Zc3h10, Zc3h11a, Zc3h11d, Zc3h12a, Zc3h12b, Zc3h12c, Zc3h12d, Zc3h13, Zc3h14, Zc3h15, Zc3h18, Zc3h3, Zc3h4, Zc3h6, Zc3h7a, Zc3h7b, Zc3h8, Zc3hav1, Zc3hav1l, Zc3hc1, Zc4h2, Zcchc10, Zcchc14,
Zcchc17, Zcchc2, Zcchc24, Zcchc3, Zcchc4, Zcchc7, Zcchc8, Zcchc9, Zcrb1, Zcwpw1, Zdhhc12, Zdhhc13, Zdhhc14, Zdhhc15, Zdhhc16, Zdhhc17, Zdhhc18, Zdhhc2, Zdhhc20, Zdhhc21, Zdhhc23, Zdhhc24, Zdhhc3, Zdhhc4, Zdhhc5,
Zdhhc6, Zdhhc7, Zdhhc8, Zdhhc9, Zeb1, Zeb2, Zer1, Zfand1, Zfand2a, Zfand2b, Zfand3, Zfand4, Zfand5, Zfand6, Zfas1, Zfat, Zfc3h1, Zfhx2, Zfhx3, Zfhx4, Zfp1, Zfp1003, Zfp1006, Zfp1007, Zfp1008,
Zfp101, Zfp105, Zfp106, Zfp11, Zfp110, Zfp111, Zfp112, Zfp113, Zfp114, Zfp119a, Zfp119b, Zfp12, Zfp120, Zfp128, Zfp13, Zfp141, Zfp142, Zfp143, Zfp146, Zfp148, Zfp157, Zfp160, Zfp169, Zfp174, Zfp180,
Zfp182, Zfp184, Zfp189, Zfp2, Zfp202, Zfp207, Zfp212, Zfp213, Zfp217, Zfp219, Zfp229, Zfp235, Zfp236, Zfp239, Zfp24, Zfp248, Zfp251, Zfp26, Zfp260, Zfp263, Zfp266, Zfp267, Zfp268, Zfp27, Zfp273,
Zfp275, Zfp276, Zfp277, Zfp28, Zfp280b, Zfp280c, Zfp280d, Zfp281, Zfp282, Zfp286, Zfp287, Zfp292, Zfp296, Zfp3, Zfp30, Zfp300, Zfp316, Zfp318, Zfp319, Zfp322a, Zfp324, Zfp326, Zfp329, Zfp334, Zfp335,
Zfp341, Zfp346, Zfp35, Zfp354a, Zfp354b, Zfp354c, Zfp358, Zfp36, Zfp362, Zfp365, Zfp366, Zfp367, Zfp369, Zfp36l1, Zfp36l2, Zfp37, Zfp382, Zfp383, Zfp384, Zfp385a, Zfp385b, Zfp385c, Zfp386, Zfp39, Zfp395,
Zfp397, Zfp398, Zfp40, Zfp407, Zfp408, Zfp41, Zfp410, Zfp414, Zfp418, Zfp420, Zfp422, Zfp423, Zfp426, Zfp428, Zfp429, Zfp438, Zfp442, Zfp444, Zfp445, Zfp446, Zfp449, Zfp451, Zfp454, Zfp455, Zfp456,
Zfp457, Zfp458, Zfp459, Zfp46, Zfp462, Zfp467, Zfp472, Zfp473, Zfp493, Zfp503, Zfp507, Zfp51, Zfp511, Zfp512, Zfp512b, Zfp513, Zfp516, Zfp518a, Zfp518b, Zfp521, Zfp523, Zfp524, Zfp526, Zfp532, Zfp54,
Zfp541, Zfp551, Zfp553, Zfp558, Zfp560, Zfp563, Zfp566, Zfp568, Zfp57, Zfp574, Zfp579, Zfp58, Zfp580, Zfp583, Zfp592, Zfp593, Zfp595, Zfp597, Zfp598, Zfp599, Zfp60, Zfp605, Zfp606, Zfp607b, Zfp608,
Zfp609, Zfp61, Zfp612, Zfp617, Zfp619, Zfp62, Zfp622, Zfp623, Zfp628, Zfp629, Zfp637, Zfp638, Zfp639, Zfp64, Zfp644, Zfp646, Zfp65, Zfp652, Zfp653, Zfp655, Zfp658, Zfp661, Zfp663, Zfp664, Zfp667,
Zfp668, Zfp672, Zfp677, Zfp68, Zfp687, Zfp688, Zfp689, Zfp69, Zfp691, Zfp692, Zfp696, Zfp697, Zfp7, Zfp703, Zfp704, Zfp706, Zfp707, Zfp708, Zfp709, Zfp710, Zfp712, Zfp715, Zfp72, Zfp729a, Zfp729b,
Zfp738, Zfp74, Zfp740, Zfp746, Zfp747, Zfp747l1, Zfp748, Zfp758, Zfp759, Zfp760, Zfp763, Zfp764, Zfp764l1, Zfp768, Zfp770, Zfp771, Zfp772, Zfp773, Zfp777, Zfp784, Zfp786, Zfp787, Zfp788, Zfp790, Zfp791,
Zfp799, Zfp800, Zfp808, Zfp809, Zfp81, Zfp810, Zfp811, Zfp819, Zfp82, Zfp821, Zfp825, Zfp827, Zfp830, Zfp839, Zfp84, Zfp846, Zfp85, Zfp850, Zfp865, Zfp866, Zfp867, Zfp868, Zfp87, Zfp871, Zfp872,
Zfp874a, Zfp874b, Zfp879, Zfp882, Zfp9, Zfp90, Zfp91, Zfp92, Zfp93, Zfp932, Zfp933, Zfp935, Zfp937, Zfp938, Zfp94, Zfp940, Zfp942, Zfp943, Zfp944, Zfp945, Zfp946, Zfp948, Zfp949, Zfp950, Zfp952,
Zfp953, Zfp954, Zfp956, Zfp958, Zfp959, Zfp960, Zfp961, Zfp963, Zfp964, Zfp970, Zfp971, Zfp974, Zfp975, Zfp976, Zfp983, Zfp984, Zfp994, Zfp995, Zfp998, Zfpl1, Zfpm1, Zfr, Zfr2, Zfx, Zfyve1,
Zfyve16, Zfyve19, Zfyve21, Zfyve26, Zfyve27, Zfyve28, Zfyve9, Zg16, Zgpat, Zgrf1, Zhx1, Zhx2, Zhx3, Zic1, Zic4, Zik1, Zim1, Zkscan1, Zkscan14, Zkscan16, Zkscan17, Zkscan3, Zkscan4, Zkscan5, Zkscan6,
Zkscan8, Zmat1, Zmat2, Zmat3, Zmat5, Zmiz1, Zmiz2, Zmpste24, Zmym1, Zmym2, Zmym3, Zmym4, Zmym5, Zmym6, Zmynd10, Zmynd11, Zmynd12, Zmynd15, Zmynd19, Zmynd8, Znfx1, Zng1, Znhit1, Znhit2, Znhit3,
Znhit6, Znrd2, Znrf1, Znrf2, Znrf3, Zp1, Zpbp, Zpbp2, Zpld2, Zpr1, Zranb1, Zranb2, Zranb3, Zrsr2, Zrsr2-ps1, Zscan10, Zscan12, Zscan2, Zscan20, Zscan21, Zscan22, Zscan25, Zscan26, Zscan29, Zswim1,
Zswim2, Zswim3, Zswim4, Zswim5, Zswim6, Zswim7, Zswim8, Zswim9, Zup1, Zw10, Zwilch, Zwint, Zxdc, Zyg11a, Zyg11b, Zyx, Zzef1, Zzz3
